Organism: Homo sapiens
Source: Gene Ontology annotations
Aspect: molecular function
Evidence codes: IBA biological aspect of ancestor; IEA electronic annotation; ISS sequence or structural similarity; TAS traceable author statement

Genes annotated directly (1):
- DOLPP1: enables, TAS; IEA; ISS; IBA

GO term: dolichyldiphosphatase activity
Catalysis of the reaction: a di-trans,poly-cis-dolichyl diphosphate + H2O = a di-trans,poly-cis-dolichyl phosphate + phosphate + H+.
Identifier: GO:0047874
Parent terms: is a polyprenyl diphosphate phosphatase activity
